detection of mechanical stimulus involved in sensory perception of pain
Homo sapiens, miEAA, miRPathDB GO Biological process mature

microRNAs (2):
hsa-miR-126-3p, hsa-miR-146a-5p
